Organism: Homo sapiens
Source: Probes & Drugs

Targets (9):
- ADRB2 (adrenoceptor beta 2): biochemical pActivity 5.12
- CYP3A4 (cytochrome P450 family 3 subfamily A member 4): biochemical pActivity 5.39
- DRD3 (dopamine receptor D3): biochemical pActivity 6.3
- HTR1A (5-hydroxytryptamine receptor 1A): biochemical pActivity 6.32
- HTR1D (5-hydroxytryptamine receptor 1D): biochemical pActivity 5.79
- HTR2B (5-hydroxytryptamine receptor 2B): biochemical pActivity 6.51
- HTR5A (5-hydroxytryptamine receptor 5A): biochemical pActivity 5.98
- NPY5R (neuropeptide Y receptor Y5): biochemical pActivity 8.78
- TMEM97 (transmembrane protein 97): biochemical pActivity 5.76

Compound: LU AA33810
